# CERITINIB

Organism: Homo sapiens
Source: Probes & Drugs

Targets (54):
- ETV6 (ETS variant transcription factor 6): cellular pActivity 5.49
- CLK1 (CDC like kinase 1): biochemical pActivity 5.97
- RET (ret proto-oncogene): biochemical pActivity 6.4; cellular pActivity 5.64
- LYN (LYN proto-oncogene, Src family tyrosine kinase): biochemical pActivity 6.08; cellular pActivity 5.64
- ERN1 (endoplasmic reticulum to nucleus signaling 1): biochemical pActivity 5.43
- CAMKK2 (calcium/calmodulin dependent protein kinase kinase 2): biochemical pActivity 5.26
- FLT3 (fms related receptor tyrosine kinase 3): inhibitor; biochemical pActivity 7.22; cellular pActivity 6.28
- PDGFRA (platelet derived growth factor receptor alpha): biochemical pActivity 5.94
- TNK1 (tyrosine kinase non receptor 1): biochemical pActivity 7.57
- FGFR2 (fibroblast growth factor receptor 2): biochemical pActivity 6.58
- SRC (SRC proto-oncogene, non-receptor tyrosine kinase): cellular pActivity 5.77
- IGF1R (insulin like growth factor 1 receptor): inhibitor; biochemical pActivity 8.1; cellular pActivity 6.39
- PTK2 (protein tyrosine kinase 2): biochemical pActivity 6.66
- ABCB1 (ATP binding cassette subfamily B member 1): cellular pActivity 7.05
- SYK (spleen associated tyrosine kinase): biochemical pActivity 5.52
- CDK4 (cyclin dependent kinase 4): biochemical pActivity 5.33
- INSR (insulin receptor): inhibitor; biochemical pActivity 8.15; cellular pActivity 6.5
- EML4 (EMAP like 4): biochemical pActivity 8.75; cellular pActivity 6.96
- ROCK2 (Rho associated coiled-coil containing protein kinase 2): biochemical pActivity 5.9
- ABL1 (ABL proto-oncogene 1, non-receptor tyrosine kinase): biochemical pActivity 5.9
- FER (FER tyrosine kinase): biochemical pActivity 6.67
- FGFR3 (fibroblast growth factor receptor 3): biochemical pActivity 6.37
- LCK (LCK proto-oncogene, Src family tyrosine kinase): biochemical pActivity 6.25; cellular pActivity 6.17
- KCNH2 (potassium voltage-gated channel subfamily H member 2): biochemical pActivity 4.34
- RPS6KA1 (ribosomal protein S6 kinase A1): biochemical pActivity 4.67
- TSSK1B (testis specific serine kinase 1B): inhibitor; biochemical pActivity 7.64
- MKNK2 (MAPK interacting serine/threonine kinase 2): biochemical pActivity 5.65
- NTRK1 (neurotrophic receptor tyrosine kinase 1): biochemical pActivity 6.74; cellular pActivity 5.56
- MAPK7 (mitogen-activated protein kinase 7): biochemical pActivity 5.01
- JAK3 (Janus kinase 3): biochemical pActivity 5.1
- JAK1 (Janus kinase 1): biochemical pActivity 5.43
- BUB1B (BUB1 mitotic checkpoint serine/threonine kinase B): biochemical pActivity 4.88
- FGR (FGR proto-oncogene, Src family tyrosine kinase): cellular pActivity 5.71
- JAK2 (Janus kinase 2): biochemical pActivity 6.21; cellular pActivity 5.67
- PLK4 (polo like kinase 4): biochemical pActivity 5.15
- FES (FES proto-oncogene, tyrosine kinase): biochemical pActivity 5.76
- MET (MET proto-oncogene, receptor tyrosine kinase): biochemical pActivity 6.04; cellular pActivity 5.87
- KIT (KIT proto-oncogene, receptor tyrosine kinase): biochemical pActivity 5.89; cellular pActivity 5.54
- CD74 (CD74 molecule): cellular pActivity 6.81
- GOPC (golgi associated PDZ and coiled-coil motif containing): cellular pActivity 6.41
- BTK (Bruton tyrosine kinase): biochemical pActivity 5.47
- CAMK4 (calcium/calmodulin dependent protein kinase IV): biochemical pActivity 6.2
- ROS1 (ROS proto-oncogene 1, receptor tyrosine kinase): biochemical pActivity 8.7; cellular pActivity 7.07
- TNK2 (tyrosine kinase non receptor 2): biochemical pActivity 6.75
- FGFR4 (fibroblast growth factor receptor 4): biochemical pActivity 6.02
- ZAP70 (zeta chain of T cell receptor associated protein kinase 70): biochemical pActivity 5.01
- PTK2B (protein tyrosine kinase 2 beta): biochemical pActivity 4.74
- EGFR (epidermal growth factor receptor): biochemical pActivity 6.8; cellular pActivity 5.59
- CDK2 (cyclin dependent kinase 2): biochemical pActivity 5.4
- KDR (kinase insert domain receptor): cellular pActivity 5.38
- NPM1 (nucleophosmin 1): cellular pActivity 7.58
- NTRK2 (neurotrophic receptor tyrosine kinase 2): cellular pActivity 5.74
- ALK (ALK receptor tyrosine kinase): inhibitor, antagonist; biochemical pActivity 9.7; cellular pActivity 7.76; drug target
- REP: biochemical pActivity 5.54
